Set: TFE3 human tf ARCHS4 coexpression
Species: Homo sapiens
Database: Enrichr library ARCHS4 TFs Coexp
Set type: genes whose expression correlates most with the named gene across public RNA-seq samples
Resource: http://amp.pharm.mssm.edu/archs4

Genes (299):
WDR1 EML3 TLR2 MMP14 ADD1 ARHGEF18 CENPB COTL1 NACC1 FKBP8 CEACAM3 USF2 ARAP1 LEMD2 PITPNM1 EHBP1L1 SDF4 PRKCD HK3 PPP1R9B GRN FMNL1 PPM1M PXN ITPK1
SIGLEC9 TNFRSF1B MAFK TMEM259 NCOR2 R3HDM4 CSK SZRD1 GNA12 WAS FURIN ZNF865 SUN2 STXBP2 PCNX3 SLC16A3 VSIR RNPEPL1 NCF2 WBP2 CHMP4B PLXND1 TMEM127 NACC2 SELENON
ANXA11 PBX2 ITGAX SIGLEC5 RARA FOXO4 RIPOR1 CSNK1G2 GAS2L1 LASP1 ZBTB7B CTDSP1 MAN2B1 PPARD TRAF7 TPD52L2 HCK RAPGEF1 ARFGAP1 TNIP1 ANAPC2 PILRA CLPTM1 TBC1D2B BCL6
MGAT4B NDOR1 MYO1F SLC39A7 PPP1R12C NELFB HDAC7 TBC1D9B CORO1B SIRPA MAPKAPK2 ELK1 TKT UPF1 ATXN7L3 THEMIS2 MED15 C5AR1 FCGRT MBOAT7 GRK2 SCAF1 TICAM1 PKN1 LRP10
IMPDH1 NFKB2 NUCB1 ACTN1 FLOT2 PPP1R18 NADK PACS1 WDTC1 INF2 GNB2 GAK GAA AKT1 LMF2 KDM6B PNPLA2 PGAP6 CEBPB UBXN6 RAB43 CD81 FZR1 VPS37C ERGIC1
NCF1C USP19 PHC2 RAB35 LILRB2 EGLN2 CAMTA2 CIC LRRC25 RAB5C PSAP SUPT6H GPSM3 MYO1C MGAT1 DAPK3 EHD1 REXO1 MOGS ARHGEF11 MVP TMEM250 TOM1 UBTD1 SECTM1
U2AF2 WDR81 ARHGEF2 MED25 ADAM8 MYO9B DHX34 HLA-B GMIP ZFAND3 ZNF316 TRIM8 MXD4 KDM5C SH3BP1 ABTB1 SPI1 MAP7D1 BCL9L PLEKHM2 MSN TYROBP EFHD2 TSC22D4 MYH9
GRINA SMG5 TYMP ENG MINK1 AP5B1 PLXNB2 CAPZB CTDNEP1 ISY1-RAB43 ARRB2 TSPAN4 ABCD1 SLC38A10 TAOK2 ZDHHC18 FLNA STK40 TGFB1 STRN4 GANAB ARAP3 SH3BP5L PDLIM7 MMP25
SEPTIN9 TCIRG1 YKT6 ARHGDIA ZNF710 LRCH4 SLC4A2 RPS6KA4 FPR1 TMEM184B RXRA TNFSF12 SBNO2 KLF16 DNM2 SLC6A6 FBRS GSK3A ERF OS9 INPPL1 DENND4B PACSIN2 RRAS CSF2RB
ATOSB CLCN7 FLII SCYL1 DLST RELA VASP GNB1 LILRB3 TIMP2 XAB2 LRP1 NIBAN2 CXCR1 PNPLA6 NDST1 TNFRSF1A ADGRE5 IGF2R PTPN23 STAT6 SHKBP1 ADGRG3 RAB1B AKT1S1
PRKACA SBF1 TYK2 SNRNP70 CTSZ LAMP1 FLOT1 CRTAP ZDHHC5 PICALM GNAI2 ZC3H7B TRAPPC14 XPO6 HLA-E PPP6R1 METRNL TLN1 ZDHHC7 SKI MAP3K11 NFAM1 TGFBR2 MAP3K3 DNAJC5
CTDSP2 AP5Z1 BAX NBEAL2 RPS6KA1 TWF2 TAGLN2 OSCAR OGFR ULK1 SH3GL1 ITGB5 TRIM25 APH1A DCAF15 ANKRD52 PIP5K1C BTBD2 GRK6 PLEKHO2 BCL3 CHST15 CAPNS1 SLC39A13
